# PMC5457443 F6

Organism: Homo sapiens
Source: Enrichr library PFOCR Pathways 2023
Set type: genes read from a pathway figure of a published paper
Resource: https://pfocr.wikipathways.org/

Genes (31):
ASB11 CBLL1 CDK17 CNGA1 CUL2 DHX58 ENPP7 FBXO34 GPR132 GPR85 GPS1 GRID2 HUWE1 IRF5 KCNN2 MAP2K2 MMP11 MMP24 MRGPRG NXF1 PFKM PSMA1 PSMB1 PSMB4 PSMB6
RIPK2 RNF26 RNF39 TACR3 TMPRSS2 UBE2T

Study: PMC5457443
